Organism: Mus musculus
Source: Gene Ontology annotations
Aspect: biological process
Evidence codes: IMP mutant phenotype

Genes annotated directly (4):
- Casp3 (caspase 3): acts upstream of or within, IMP (occurs in neural tube) PMID:21515572
- Folr1 (folate receptor alpha): involved in, IMP (occurs in embryo stage) PMID:17286298
- Grhl2 (grainyhead like transcription factor 2): acts upstream of or within, IMP (occurs in neural tube) PMID:21515572
- Specc1l (sperm antigen with calponin homology and coiled-coil domains 1-like): acts upstream of or within, IMP PMID:26787558

GO term: anterior neural tube closure
The step in the formation of the neural tube, where the paired anterior neural folds are brought together and fuse at the dorsal midline.
Identifier: GO:0061713
Parent terms: is a tube closure; part of neural tube closure
